Organism: Caenorhabditis elegans
Source: WormEnrichr library Anatomy AutoRIF
Set type: genes linked to the term through PubMed papers that mention both

Genes (17):
- daf-3 (Smad protein daf-3)
- tub-1 (Tubby protein homolog 1)
- daf-7 (Dauer larva development regulatory growth factor daf-7)
- srb-6 (Serpentine receptor class beta-6)
- gpa-3 (Guanine nucleotide-binding protein alpha-3 subunit)
- daf-6 (SSD domain-containing protein)
- nhr-49 (NR LBD domain-containing protein;Nuclear hormone receptor family member nhr-49)
- mdt-15 (Mediator of RNA polymerase II transcription subunit 15)
- unc-3 (Transcription factor unc-3)
- che-14 (SSD domain-containing protein)
- daf-1 (Cell surface receptor daf-1)
- rdy-2 (MARVEL domain-containing protein)
- lit-1 (Serine/threonine kinase NLK)
- F46C5.9 (WD_REPEATS_REGION domain-containing protein)
- osm-3 (Osmotic avoidance abnormal protein 3)
- vha-5 (V-type proton ATPase 116 kDa subunit a 2)
- cam-1 (Tyrosine-protein kinase receptor cam-1)

Set: amphid process
